Organism: Homo sapiens
Source: Enrichr library DisGeNET
Set type: genes associated with a disease
Resource: https://www.disgenet.org

Genes (59):
- ARID4A (AT-rich interaction domain 4A)
- ASPM (assembly factor for spindle microtubules)
- ATP10A (ATPase phospholipid transporting 10A (putative))
- BMAL1 (basic helix-loop-helix ARNT like 1)
- CALM1 (calmodulin 1)
- CALM2 (calmodulin 2)
- CALM3 (calmodulin 3)
- CBLL2 (Cbl proto-oncogene like 2)
- CDKL5 (cyclin dependent kinase like 5)
- COL4A5 (collagen type IV alpha 5 chain)
- COPS2 (COP9 signalosome subunit 2)
- DYM (dymeclin)
- DYRK1A (dual specificity tyrosine phosphorylation regulated kinase 1A)
- EPHA6 (EPH receptor A6)
- FREM1 (FRAS1 related extracellular matrix 1)
- GABRB3 (gamma-aminobutyric acid type A receptor subunit beta3)
- HERC1 (HECT and RLD domain containing E3 ubiquitin protein ligase family member 1)
- HERC2 (HECT and RLD domain containing E3 ubiquitin protein ligase 2)
- IGF2R (insulin like growth factor 2 receptor)
- KCNQ1OT1 (KCNQ1 opposite strand/antisense transcript 1)
- LMLN (leishmanolysin like peptidase)
- MC1R (melanocortin 1 receptor)
- MECP2 (methyl-CpG binding protein 2)
- MEF2C (myocyte enhancer factor 2C)
- MKRN3 (makorin ring finger protein 3)
- MSMB (microseminoprotein beta)
- MST1 (macrophage stimulating 1)
- MTHFR (methylenetetrahydrofolate reductase)
- MUL1 (mitochondrial E3 ubiquitin protein ligase 1)
- NIPA1 (NIPA magnesium transporter 1)
- NR4A2 (nuclear receptor subfamily 4 group A member 2)
- OCA2 (OCA2 melanosomal transmembrane protein)
- PRKN (parkin RBR E3 ubiquitin protein ligase)
- PRNP (prion protein (Kanno blood group))
- RAI1 (retinoic acid induced 1)
- RNF2 (ring finger protein 2)
- SEMA6A (semaphorin 6A)
- SLC2A10 (solute carrier family 2 member 10)
- SLC5A7 (solute carrier family 5 member 7)
- SLC6A3 (solute carrier family 6 member 3)
- SLC9A6 (solute carrier family 9 member A6)
- SNHG14 (small nucleolar RNA host gene 14)
- SNORD116@
- SNORD14B (small nucleolar RNA, C/D box 14B)
- SNORD14C (small nucleolar RNA, C/D box 14C)
- SNORD14D (small nucleolar RNA, C/D box 14D)
- SNORD14E (small nucleolar RNA, C/D box 14E)
- SNORD15A (small nucleolar RNA, C/D box 15A)
- SNORD35B (small nucleolar RNA, C/D box 35B)
- SNRPN (small nuclear ribonucleoprotein polypeptide N)
- SNURF (SNRPN upstream open reading frame)
- STOML3 (stomatin like 3)
- TCF4 (transcription factor 4)
- TMPRSS13 (transmembrane serine protease 13)
- TP53 (tumor protein p53)
- UBE2K (ubiquitin conjugating enzyme E2 K)
- UBE2S (ubiquitin conjugating enzyme E2 S)
- UBE3A (ubiquitin protein ligase E3A)
- UROD (uroporphyrinogen decarboxylase)

Gene set: Angelman Syndrome
